ELF1_HepG2_hg19_1 (part 3 of 3)
Homo sapiens, Harmonizome dataset ENCODE Transcription Factor Binding Site Profiles

Set type: transcription factor binding site profile
Association: gene-transcription factor binding site profile associations by binding of transcription factor near transcription start site of gene in cell line
Measurement: transcription factor DNA-binding by ChIP-seq

Genes, continued:
CNOT10 MORC2 PSMC6 PXMP2 WASF3 R3HCC1 GNAQ DNM2 DYNLL1 ELP2 FTSJ1 EXOC3L1 ANKRD16 PIGW FBXO28 CDCP2 EPCIP-AS1 GPAT4 NAT8 LAMA5 TM7SF2 KCTD5 SLC2A4RG SPRING1 CANT1
QPCTL TM2D3 MAP3K11 PGAM5 SIN3A RNPEPL1 BBS1 ARPC2 MRPS15 CFAP20 LIPT1 NUP54 CSRP1 TEAD4 TSR3 SNAPC2 NDUFA3 ZNF615 LOC100507217 BMP4 ARHGDIA C10orf88 RING1 TRPT1 TBC1D8
TTC4 GTF3C3 TAFAZZIN KHSRP ZNF85 STEAP3 RNF138 PIGM HARS1 BTG1 POLI FDX2 MAP3K7 RPL36AL RPL12 SNRPC TIMM17B MALSU1 VPS4A ADPRM C8orf48 LOC100379224 BBS10 LIN7C NMS
PPIC TRDMT1 PYROXD2 ACP6 SLC18B1 ZNF260 APOA2 RPUSD3 RABL2A WDR93 EFNA1 SIAH2 NPM2 UBE4A ISOC1 USP42 FBXL14 PGM3 MTMR6 ARHGEF1 LRPPRC OTULIN MRPL17 CARINH AFG2B
DEPDC4 PRPF18 KIN E2F4 AKAP10 YWHAE TTPAL CLPTM1 USP48 FCF1 TRAPPC8 SLC51B GABARAP GFOD3P TMEM216 CCDC150 SSRP1 WDR44 LRBA CAPN15 NEMP2 ZNF724 ZNF652 PARK7 CCNL2
KIF4A DRAP1 MARK2 MTOR TUBB3 GINS3 CENPS KANSL2 SLC1A5 MIR1915HG ZFP1 MICOS13 UGGT1 EIF4A2 USP27X MIR4470 XRN1 HIBCH CTF1 EXOC8 ABHD11 EPN1 VAMP1 FBXW9 UBE2E3
PTPN4 TFCP2 LARS2 IKBKE RNF167 DNAAF19 CTSA MED17 ASAH2B IRF3 BRWD3 TMCO4 CYLD NFS1 ITPA TERF2IP COASY CLASP2 BRD7 NSUN6 STIP1 FKBP1A ZNF441 SPIN4 ATXN1
MSTO2P H4C5 TRMT2A WDR55 ZNF556 FRRS1 EME2 SNORD36A LOC644656 ABHD13 TNRC6A WWC2-AS2 AZIN2 C4BPB THAP7-AS1 DCAF4 PCBP2 NRBP1 H2BC11 MRPL24 LOC646626 ELOB LRRC57 PIKFYVE PPFIA3
C6orf52 RNH1 ARL6 RNF216 DUSP28 TMEM164 PHF14 DDA1 HNRNPM PCDHGB1 KDM1B VMO1 SPPL3 GOLM2 GGACT PRR15 MKKS EDC3 ZKSCAN1 FAM86FP RUVBL1 POLR1H XKR7 HM13 MGAT1
HPCA TMEM161A RPL22L1 LDLRAD1 MAP3K1 RHBDF1 SNRNP35 CLN5 GTF2I GLA MIR3190 MKI67 TUBGCP6 USP32 POLR2J4 SENP5 CC2D2B TMEM80 ZNF341 VASN YWHAQ PTPN6 BORCS7-ASMT ATAD5 MYORG
STRN3 ZKSCAN2 ZNF429 TAPBPL RRS1 HFE GALNT4 ARIH2OS LPIN3 RBBP5 CHCHD4 ABCC10 TRAF6 ARID3B RBSN CDC37L1 IFT38 UBQLN1 RNF216P1 C1orf115 TMEM183BP ZNF680 MAP4 TDP1 MOGAT1
CASP2 ZNF234 DCUN1D5 R3HDM4 H3C2 ZNF468 ERG28 EFCAB14 B3GALNT2 NGRN DDX11 SHB RHPN1-AS1 LOC100507462 LOC100130451 CCDC51 MIR4716 NMI CSNK1D OXSR1 SS18L1 FOXQ1 SSNA1 CTDSP2 HCN3
CHERP RAB6A POLR3K DDX3X UCP2 DCUN1D4 RPP38 MAGOH SLC4A1AP KANSL3 VPS29 HES1 ZNF354A SLC30A7 PHPT1 YJU2 SWSAP1 DNAJB1 LARP4 ARHGEF12 HAT1 MRPS26 ATP5MC1 STKLD1 SAV1
RBFA TRIM11 TNFRSF13C MZF1 AIP USP37 ZNF853 URGCP-MRPS24 TBC1D5 FAM219A ATPSCKMT RPS4X CHUK HNF4A STARD3 MRPS22 AQP7 LIMD1 RAB17 LSR ABHD10 KRT10-AS1 MIR146B SNORD74 PPARGC1B
TNNC1 CWC22 RNF6 ABCG8 ACSS2 SLC22A3 PPP2R3C LINC01621 MFN1 ITGB4 FLII TNS3 TMED10 COX8A CD68 XPOT SEC24B HIVEP2 SFI1 UPP1 USF3 MIR4733 NECTIN3 CFLAR MAP4K1
USP8 EHD4 ZKSCAN8 MTCH2 CBS CYB5A SNORD35A ZNF761 RASSF4 HDAC10 DCTD THAP2 PARD3 ACADVL PSMB6 NAF1 RAB1B BBS4 LSM1 BICDL1 CRLF3 SIRT3 TOB1 MIR26B EIF3A
KDM3B NDE1 MIR4652 FBXO38 TMEM25 SHKBP1 TFB1M CASP8 UHMK1 CDCA5 MCM5 SEC16A PIGV SDF2L1 VPS9D1 NFYA LINC01011 JUNB VEZF1 LRRC1 MCM3 KIAA0753 CCDC88A COMMD7 TCF25
RDH11 STX16-NPEPL1 USP7 SIX5 TBC1D24 TRIM23 NOPCHAP1 TTC12 GHDC GLRX2 SRP68 PTMA ACY1 HMBS DDX54 CHAC2 RFX5 MCM3AP MIR4795 MRM2 SYS1 SGTA NR2C2 EXOSC4 GBE1
GABPB1 PIEZO1 HMGN1 LEPROTL1 LOC285074 LFNG BMPR2 TM7SF3 POT1 PLEKHM3 DBT SERPINH1 IGF2BP1 AHI1 STOML2 INTS12 VGF COA1 LOC643770 MVD ACBD3 MIR425 LOC439994 TOPBP1 WDTC1
SOWAHD AFG3L2 ZNF473 NCSTN HNRNPF RXFP4 SHMT2 ACTR1B PPARA MARCHF8 FAHD1 TIPARP MRPL36 BECN1 AGT SNAP23 ZNF584 TPGS1 DTL GPRIN1 TCEA1 KTN1-AS1 SHARPIN PMM2 SNORD36C
DUS3L MON1B HIP1 NARS2 GTF2F2 CDC25B BCL2L13 TIRAP RPN1 SPRY1 LASP1 ST13 POMP AKR1B1 FBXO46 TAB2 NLRP14 APBB2 LIG1 KRTCAP2 GNAL CEP162 RCHY1 NCAPG2 IRF2BP1
AK2 LOC100288842 WRN INTS11 SF3A3 AMFR TBCEL KCTD9 CDC14A ANGEL1 LYAR ATXN7L2 DCTN1 SVBP CBX4 ST3GAL4 TTF1 PCM1 GEN1 SCNN1G SACM1L PAXBP1 FHIP2B C11orf58 PIAS1
EIF4E CARD10 CASKIN2 FN3KRP KIF2A P3H4 DHRSX CAMLG RRAGB ABT1 COX7B AAMDC SPG11 GTPBP3 HLA-L SLC12A4 ATP7B CAPS2 CUL5 ABCD4 RPS6KA1 AREL1 ASF1B TGS1 TCIM
GMEB1 MAT2A MC1R NRP1 NDC80 STK10 WBP4 TEFM STAT5B AQR RETREG3 IDH3A ZDHHC7 TRIM65 YLPM1 LRRC24 CTCF PRDX5 PLK2 SCYL3 HEATR6 MAP3K6 WDR5B LINC00652 IRGQ
ZBED8L PRR11 PSMC5 MRPS12 ASPH ALKBH3 FAM234A AOPEP ZNF235 ANAPC13 CWF19L2 MELK AQP11 TSPAN31 ERBB2 C17orf75 KLLN AP3S1 LUC7L2 ZNF513 KHDRBS1 CCDC170 NCEH1 LURAP1L MBTD1
FLYWCH1 APPBP2 INCA1 SCAF1 CPNE2 C8orf44 MAK16 RPS19 EIF4A3 CDC73 MIR4309 ZNF367 ALOXE3 ST3GAL2 ZDHHC17 C11orf91 RPL32 MYPOP RTRAF ATOSB EMC3 SACK1G ZMYM1 ZNF585B SUGP2
TXLNA DSCC1 CHMP1B UBE2K CDK5RAP3 CUL7 PASK CORO1C YWHAB FAM161B ATXN2L DOCK1 RBM10 GEMIN5 POLG ZNF782 VAMP8 ALG14 HROB LYRM4 PPP1R7 LONRF1 HAUS5 CCDC74B MEX3C
NAIF1 E2F6 LOC100128398 SHC1 SUGT1 MRPS14 FBXO9 DBR1 MZT1 STK40 IFT22 ABITRAM MIR638 MIR554 ST20-MTHFS POLR2K PPP2R1A LOC100289361 MRPL2 DNAJC17 CASP9 FASTKD5 ERICH1 EDEM3 RTTN
FKBPL CEPT1 ZNF697 KPNA3 TMEM44 SERPINA6 RANBP3 COMMD2 MOB1B DDX56 RPL36A OXR1 DNAJA3 COBLL1 MIR3191 CAPRIN1 BCAP31 CAND1 ZDHHC21 LRRC59 VCF1 SEZ6L2 BTBD2 DNAJC5 IFNAR1
DNAJC13 PTPN1 MYLK4 G2E3 RAB5IF IFI30 LOC100507194 PCDH12 IER3IP1 ZDHHC23 VANGL1 RPL17 ALG11 PPP1R14B GPRC5C NT5DC1 ATE1 TACC3 HSPB2-C11orf52 ZNF484 TNRC6B PEAK1 TERF2 TTC31 UTP11
RAF1 NIPBL GIN1 GOSR1 COX20 RBPJ SIPA1L3 METTL9 GNAI2 DKC1 FANCD2 DRAM2 ZNF878 KDM7A H6PD HIGD2A ZNF43 AURKA MAFG-AS1 TATDN1 POM121C ARPIN PARPBP COX14 ROCK1
HDDC3 MRPS21 GALNS TTC5 BABAM1 KIF5B CREB3L2 PPP1R3D RAD18 CCM2 ZNF664 SGO1 KNSTRN ARMC5 OGDH BICRA ABL1 JRKL FUNDC2 BRPF1 ANKH MIR1908 PDGFD HEXD MED4
PKP3 SOD2 CTBP1 BNIP2 CMC2 LCAT SNRPA1 PTS IQCH CEBPD MTPN METTL18 ZSCAN22 FAM163B CIDECP1 UBE2G2 NFU1 IL17D MBTPS1 ZSCAN20 PTP4A1 ERN1 ZNF619 PET100 MAP2K6
CCNC DNAAF9 ZCCHC17 ADISSP ALOX12P2 PHF20L1 PRORP WDR1 NVL GRPEL2 USB1 SLC4A2 LENG9 SYNCRIP NQO1 ZNF326 HMGN4 UBE2E1 LINC00265 CYSTM1 MRM1 POLR2C CYB5R4 RPL26 METTL6
NRAS SSR1 HGSNAT ARPC5L ARF1 SEC24C QPRT RHBDD2 ZNF738 SNORA16A MICOS10 MED19 SYDE1 ZNF839 PGAP1 HNRNPR ATG2A FLJ37035 BORA CDK11A CHMP6 EXO1 LOC100505715 PIGF SLC16A3
ITPR2 GPR19 RPS11 SNORA24 SPATA33 ARRB1 TRIP13 PLRG1 CZIB SAR1B AASDH TRMT112 SLC9D1 UBE2L3 PPP1R3F MPLKIP ZNF445 HIGD1A NAGA TINF2 DNAJC15 VPS13B RIGI PSME4 ZMPSTE24
ATP5MF-PTCD1 SLC35E1 PUS3 NEK4 GLB1L FAH MRPL30 DCAF7 MTF2 RSL24D1 NNT C8orf82 NUDT22 PGRMC1 TCAIM IRAK1 KIF1B NUP205 TMED7 RCBTB2 ZBED11 PRKCI RPPH1 INO80C BRWD1-AS1
CNOT4 ICE2 RNPC3 IRS1 RSF1 PPAT FKBP3 SNORA3B PTBP1 EXOSC8 MIR4258 ACOT2 ZBTB6 EIF3J SCAP ANKMY2 CCDC116 CEP112 PAXBP1-AS1 SYNJ2BP CYSRT1 SAE1 CNPPD1 MRPS30 CCT6B
H2AC17 ZNF625 GOLT1A GM2A DYNC2LI1 ZSWIM3 ANAPC15 THUMPD1 CTSD LRRC61 FASTKD3 PPP1R3E KLHL18 CLOCK PCGF3 CTNS HNRNPD SLC35H1 TEX10 TIGD2 ZBTB40 MVB12A C1GALT1C1 ZNF175 HADHB
FUT8 RPP25 COPS8 ZNF627 BZW2 SNHG10 DEDD2 FMC1 NCAPH LOC100505549 MIR4426 FSAF1 COPG2 ZC3H3 CHP1 GOPC DEAF1 RBM14-RBM4 GOLGB1 CABIN1 CD7 ASCC2 RNF207 ATOX1 APOBEC3B
TMEM14B TAF1A UXT ZNF829 SNORD77 NIPAL3 TMEM134 CCNB1 SPIN2B MIR4757 IFT56 EML3 STARD13 INTS14 ATP6V0D1 PLEKHA8P1 RBM41 ANKRD34A GCN1 KRI1 RAB8A HMGCR PPP3CB BOP1 TRMT10C
SLC35G2 KDM4A RAB11B PRR12 PANX1 SUMF2 DIAPH3 MYLK-AS1 RAP1GAP SPCS1 EHHADH ARL5B NUS1 MAGED2 ARSA ZFC3H1 TRMU CCDC43 MSRA SNAPC4 LTAP1 OSGIN1 POLM AVPI1 ACADM
CDK18 TMCO1 VTI1A ARMC12 SLC33A1 NSUN2 ZNF691 DCAF16 PSCA ANKRD33 CCDC38 SSR2 GTF2E2 ZNF251 LMNTD2 FAM76A JRK B9D2 ARL8B MNX1 LOC100287015 KMT2A CFAP119 IRF1 CNOT6
NUDT18 NOD2 PLIN3 RASIP1 SAP30BP KAT6A MIR4536-1 TMTC3 ROMO1 HSPA9 S100PBP OSTC CCDC15 SPCS2 ANKEF1 RBM28 FERMT1 ZPR1 GTPBP2 PROSER3 NDUFB2 ABHD14B STOM PSMD8 DPY19L4
TMBIM6 ACY3 ZBTB5 MOCS3 SDHAF2 SQOR RSL1D1 FNDC3A AGPAT5 KIZ SPATS2L SRSF4 NLRX1 TCF7L2 ZNF655 ZNF271P MRPS23 TCP1 ERCC3 MIR4519 URM1 LSG1 CFAP97 KRCC1 UBA1
BMP2K ASGR2 CHMP4C ALPK1 CPSF4 AZIN1 MARS2 LSM4 PDPR RPL8 SNX24 PKP2 THYN1 MAGOHB QTGAL HYPK FOXP1 DCLRE1B RAB4B-EGLN2 MIR3928 U2AF1 THSD1P1 RPL35 PREB CCT6A
TNK1 VGLL4 SRSF10 DRC4 TFEB KLHDC9 ZHX2 PREP DAPK3 CDC34 VIPAS39 ZNF626 GTPBP4 SAMTOR MIR21 MED8 HIRIP3 URB2 GCLC BRWD1 IST1 STRA13 ENTPD3-AS1 YTHDF3 NDUFAF5
TCERG1 ERCC1 PRDX1 TRMT11 GPHN RNU12 INPP5D ZFYVE21 PPME1 PRPF40A MPND NDUFA9 SETD3 ZNF33B TMEM203 DDX39A DDX51 SLC16A6 RWDD4 DNAJC9 COMMD5 LTN1 EIF3H NASP MTCP1
ARPP19 STXBP2 TUBGCP3 ABCC5 MCEE ZNF557 COIL LHFPL5 INO80B-WBP1 IPO7 CALR3 HSF4 BRF2 LAMB1 POLQ GID8 PHF19 ORMDL2 XPNPEP3 LRRC41 SLC9A8 N4BP2L2 MTFR1 MIR3178 DPCD
TRIM4 FMO5 ALG10B FIS1 RSU1 IER5 RBM27 NFATC2IP SMPD4 ESCO2 POLR1B SUSD1 TMED3 KIF27 DHFR2 EMC4 ADM TSSC4 GPR107 C22orf46P C19orf48P TMEM116 NSD3 GPT2 RALA
OSBP ZNF443 ABCE1 IGF2BP3 ZNF12 LAMTOR1 PPIF SPINDOC KDM2B RMDN3 QSOX1 TAF4 FDPS FZR1 PARP12 PSEN1 NUCLEOLIN CDC16 INTS4 ATP5PD RAB22A GAS2L3 PLPBP TMEM234 MED24
CDC7 GUSBP1 RIN1 KLHL21 KLHL20 AP4B1 FBXO45 DPP9 MIR22 MRPL58 SLC20A2 ZNF410 ZNF781 SNHG8 IZUMO4 RRP36 GATAD2A TDP2 DNAJC2 ZFP91-CNTF TATDN3 SNX1 ZMAT3 STARD7 DLG2
YARS1 APPL1 RAMAC ARHGAP19-SLIT1 ZNF746 BCL2L2 CORO2A TP53 FANCI PCOTH MIA2 MARS1 YIPF5 SEC23A SLC26A2 TPM4 HSD17B7P2 RDH10 SPTY2D1 TUBD1 AP2A1 RANGRF BCKDHA MCTS2 TRIM56
SNRPB2 GRK6 RPL30 TIA1 MRPL34 TBC1D10A RFNG RAB10 PARP1 PCF11 LRP5 CSE1L NCBP3 KCTD21 STAMBP DIAPH1 MAZ ANAPC2 CEP55 IKZF5 PURB ZNF354B PELP1 ARID4B CRELD2
TMEM212 CDC123 PPFIBP2 RAP2B CISD2 PSMB2 ZNF420 SNORD75 THAP10 POP1 JOSD1 GTPBP1 AP5S1 ATG101 ASPHD1 MYH9 PRMT5 MVP TRMT6 KMT5A INHBC UGGT2 ERP29 SHLD1 SIKE1
OSCAR TMEM256 NOA1 TARBP2 RABAC1 CENPF BCL2L14 RRAGA DLG4 MEST STRADA TNIP2 EEF1A2 GINS1 SMARCA4 ARHGEF39 XPO1 RPP38-DT CUEDC1 ASPSCR1 DCXR MTAP FKBP14 GUK1 POLA1
ACACA APEX1 PDCD6 FAM78A RIT1 RPS10 TPR GALNT10 RMI2 SLC11A2 SEC31A COA5 CHMP3 PNKD DPM3 LCLAT1 CSTF1 NCOA5 APIP SMNDC1 LOC440028 TMEM106A TEAD3 ACAD8 LOC728323
NUTF2 BRIX1 SMG5 TAF1B EIF1B FABP3 ORC5 TUBA1B ENKD1 GET3 PLOD3 A1CF KIF22 FAM43B SEPHS2 CKLF TOMM70 SPRY2 SEC24A LGALS1 SMUG1 ENDOG ST20-AS1 MTMR2 RAD50
EFTUD2 DPH2 LRRIQ3 NUP133 ZNF182 TRIP10 CA6 INTS2 PET117 TTC23L TBCCD1 SNORD12B MIXL1 DMAC2 SREBF1 HBP1 PAN3 WNK4 SMAD2 PTPN12 URGCP ADGRB3 TIMM9 SSR3 ADAM28
ZNF585A ZNF280C ATXN1L TFPT DUSP10 ZNF668 RELL1 CCDC25 RACK1 FBXL15 ARK2N ASAP1 YIPF6 UBE3D UQCC5 CFAP36 NDUFA7 EXOG DDX41 RAB43 TMEM60 NFKBIL1 LMBRD1 ID1 STAT1
GSPT1 PML FBXL4 SORBS3 CSGALNACT2 SCNM1 TULP2 PRSS27 GLUD1 MIR2392 PGRMC2 PGAP6 TMEM141 MARCKS RPS26 VTRNA1-2 DERA TIPRL SH3TC1 LOC728752 PHIP TRAPPC13 SETD2 SEPTIN7P9 ZNF160
SLC35G1 TYW1B SRCAP DANCR PIK3C3 TRA2B NDUFB5 APOL2 ZNF606 NFKBIA POLR2B DNAJC25-GNG10 EPB41L5 ZNF440 ITPKA FLVCR1 H2AX TMEM115 PIGO CEP135 TIMM50 MIR4521 MTX2 INPP5K SET
MIMS1 ZNF252P-AS1 KNDC1 DIMT1 POLR1E RPL28 AP4E1 PPIH TMEM187 KIAA0232 FAM86HP GDPD5 PRMT9 RHOQ HOXC11 GMNN KANSL1L YAP1 SCRN2 UBXN8 RNF40 REST GSE1 MZB1 CDK6
PHETA1 KLHL15 PAFAH2 GPATCH11 GNRHR2 SLC25A14 BAZ1A KRABD4 TMEM175 CCDC59 LIN54 WAPL KMO EP300 PSMG3 ANKRD18A BBLN FEM1B SDHC METTL8 MBD6 CTTNBP2NL CLASP1 SP5 CWC15
THAP5 HJURP MATCAP2 LOC100507564 PRIMPOL HSF2 PARN SNORD34 ZSCAN30 SLC25A12 LOC100134368 CDIPT RBM42 LIN37 THAP7 ADPGK TRAM2 HELQ SRD5A1 CTDSP1 FRAT2 C11ORF48 POGLUT1 POLA2 PAQR8
RBM7 GNAI3 EIF2D UNC50 GHRL PDK1 SMYD2 DCUN1D3 DCAF15 H4C8 LIMK2 SUCLG1 THOC3 RPL31 SUPT16H DHX9 S100P OTUD6B IFITM2 DVL3 TMEM59 POC1B-GALNT4 NFAT5 PGBD1 GUSBP4
TSPAN4 DNAJB6 MTIF3 SLC10A7 WDR3 GOLGA8B SMIM7 DCTPP1 LAMTOR4 CSTF3 KTI12 HMGN5 KDM5A ERBB3 TUSC2 HPN BORCS6 PPP3CC GSTT1 PLXNA2 H2BC12 TMEM185A APMAP DHX36 ALG10
DHRS13 MRPL32 SNORA7A DMAP1 SORBS1 CORO1B PANK1 LAS1L CEP350 SSBP4 PLS3 ARHGAP22 IPO13 ZSCAN16 LOC100131496 IFNB1 MED15 EHD1 ZNF224 TTC23 HASPIN MBNL1 DDOST ZRANB3 CUL2
GPATCH8 SERGEF NOD1 CCDC117 EIF1 METTL25 ACVR1 ANGEL2 ARL2-SNX15 OBI1 ATP5F1C FKTN BRME1 SEZ6 ANAPC4 FAM131A MAPK8IP3 NR1D2 SNRPA MANSC1 ZNF417 POC5 PIGA NUCB1 DAGLA
ZNF664-RFLNA ANKRD37 CDK11B ARB2A KIF23 ZDHHC12 C22orf23 CDC42 CALML4 SMCO4 DNTTIP1 SLC37A4 PHF23 TNFRSF10D PKM ANKRD46 RPL23 VCPKMT ZNF493 MLNR PTPN11 UCKL1 C1GALT1 DUS2 TOR2A
MMGT1 TMEM248 GLYR1 HSBP1 ERGIC3 TRIM25 AGL TXLNGY XPO7 USP19 TAMM41 PEX13 DCHS2 ANKRD49 ACP2 ZNF34 MIR760 ZSCAN29 RHOA IFT88 CLDND1 MIR22HG MRPL18 H2BC3 ZNF14
ERGIC1 TBP GTF3C6 TLCD4-RWDD3 DAZAP2 MBOAT7 PAM16 ACTL6A MELTF TP53INP2 GEMIN2 MRPL16 SLC9A1 RAPGEF3 HNMT GPS2 STK36 CDC42SE1 CBLC SLC7A11 RBMX2 MYO5C GRK3 MOSPD3 ZNF397
CAPZB UHRF1 TK2 PHKG2 COPS9 ZNF737 LOC100506688 ACTN4 ZNF444 MIR3193 TBC1D23 LRP8 TMEM120A ZNF613 ARL16 ZNF446 DDX39B UEVLD DRG1 NECAB3 DNAJC14 RNF8 IFT70A TRMT61B TAGLN2
TOR1AIP1 COX4I1 VPS45 ZNF688 TOMM40L USO1 XRCC4 THEM4 DNAJC16 ZNF273 NCBP1 GIPC2 VASP FBL HNRNPDL ZNF747 FUCA2 GRN DNAJB2 TBC1D7 EMX1 MTRF1 MPV17L2 MRPL9 PLEC
ABI1 RPS24 RNASEH2B WDHD1 INTS1 GNPDA2 HYCC2 MED26 ZNF687 CHM PLCG1 LANCL2 TMOD3 NECTIN2 LOC374443 PEX10 USP35 NOP10 EXOC6B DCBLD1 PEX11G COX7C EXD1 ZNF92 TBC1D13
ATG7 SRD5A3 SNORD48 SP1 C20orf203 TMEM38A BRD10 PPP1R12B MIR4658 ITFG2 KEAP1 AAR2 LOC100507501 SEC14L1 SCLY GGH ARHGEF3 ICE1 VHL KCMF1 RELCH COQ5 MRPL20 PANK3 LAMP2
PKN1 IDI1 UMPS TADA2A CASP4 GEMIN7 DCTN5 ZNF461 CERS6 RALGPS2 CCAR2 CDK7 RPS9 CSNK2A2 ACTR3 POLR3H DGCR8 SMYD4 NFKBIE SYPL1 DAZAP1 ATP6V1H TSR1 ASTE1 MEF2D
NEDD8 BRF1 MEAF6 ZNF546 P2RX4 AMBP NLK SLC25A19 TRIM38 TM9SF2 VPS41 HSD17B7 PCCA SEPTIN9 ITLN1 GBA2 CPSF7 DHX33 ZNF449 LRRC8A USP38 AMN MCRIP2 NDUFAB1 ALMS1
NXF1 RBM15 ANGPTL8 MIR4442 BRD3OS RAB12 ARFRP1 SWT1 VSNL1 FYCO1 MTX1 BANP EIF2B4 RMND1 MIR1539 MTIF2 TOP1MT AP1M1 NEDD8-MDP1 MRPS25 ZSCAN32 PLOD2 MED11 PGAP2 YAF2
PARD6B ARL14EP MRPL22 GATB HSP90B1 TJP2 TOMM5 FARSB TRAF4 GFOD2 ZMAT2 FOXK2 ZNF500 SIRAL2 MEIG1 PUF60 CREB3L4 GSTM4 ZFP41 ZDHHC16 WASHC5 PLXNB2 CFL1P1 CTU1 PTRH1
TACO1 SNHG32 AIDA GUF1 IRAK4 CENPB MRPL23-AS1 PFKM B3GNT2 PITPNC1 PRP4K OGFOD3 ZNF430 PSMD7 H3C3 PIERCE1 COMTD1 POM121 CDK5RAP2 CENPO GSDMD CCDC77 BRMS1 NACA LIAT1
LOC100294362 EBPL MDP1 AATF TRAPPC6B WDR77 SNORD50A DERL1 MAPKBP1 ZNF816 GTF2A1 SPATA6 ZCCHC8 NPM3 MAP4K2 CENPP CDKN2AIP CDC26 TRAIP MAEA PTRH2 ZFP62 ZNF775 DYNLT2B FAM8A1
TCHP TCEANC2 ABHD17C SERPINE1 UTP25 CYB561D2 D2HGDH POLR2J3 RGS5 SLC60A2 XRN2 PPARGC1A POLR2L ELOVL1 GBF1 DLG1 VPS54 QTRT1 NPL NOC3L CPSF3 MTFR2 SINHCAF ZBTB17 NPHP4
TASOR EPRS1 ECH1 MFSD8 NIPSNAP3A PFKFB3 OGFOD1 CUEDC2 STAG3L4 RBM12B USP2 PUDP AP1G1 BCL2L11 ADSL TOP3B INO80B PJVK ZNF335 CCND3 GOLPH3 MIR4738 ZBTB7B IFT80 XTBD1
GPI PYROXD1 PALB2 NUP98 XRCC3 NABP2 TRAPPC11 PLEKHG2 NUBP2 IQGAP1 PSME2 ABCB10 NMRAL1 TRAPPC14 TOMM40 MAGI2 RPF1 FDFT1 CFAP410 KPTN ZBTB33 VPS13C USP31 RRP1 GCH1
PGBD2 CPS1 STRIP1 NDUFA10 TRPM6 TAF5 PRPF3 MIR320A CLCN6 UTP6 ANKS4B SCARB1 DCAF13 TESK2 GART TMEM167B PCYT2 FAM86DP HSD11B1L SNRPG ADA ECE2 WDR5 UBTF RALY
SF3B4 UBE2F-SCLY ERF FLOT2 DECR1 JAK1 RPIA INPP5F ICAM1 DUSP18 GON4L CHTF8 SELENOH PMS2P4 IDH3B ZKSCAN4 ZNF620 ALAS1 CHGB TFG STK11IP TM9SF4 PHKB NPHP3-AS1 F11
TSACC RPL26L1 RNU11 NDUFA1 STX8 CYRIB PARS2 SRFBP1 ARF3 SLC25A6 TEP1 ATP8B3 YBX1 WFDC3 PTGES2 SLC25A45 C22orf39 ARL6IP6 SPHK1 FAM199X BIRC3 FIG4 ARSB ASF1A PRICKLE4
TMEM150A C19orf73 RNU4ATAC TMEM177 FUBP3 LOC100132356 TAF3 DYNLRB1 COPB2 SUPT20H TSHZ1 ARL11 ITLN2 ICMT PAICS NSUN4 RNASET2 MIR3651 MIDEAS SGO2 SPAG5 ACOT13 RELA DNAJB14 MIR3655
PIAS4 HPS4 ZNF16 BAMBI TAF1D LRRC37A3 CBX8 ANKRD24 TPT1 TMEM209 ZNF611 CEP43 NDUFAF6 TRNAU1AP CCT8 SDAD1 GADD45G HEXB MPC2 ZNF350 PNPLA8 COPS5 CCDC163 TMEM237 SPATA24
SPAG8 SARM1 LYRM1 KDM3A CDC27 DTD2 GMIP CKS1B REPS1 RPS4Y1 SDE2 ID3 PRR13 ARV1 FRG1BP PTCD1 PTK2B PARP16 BACC1 TRIR SF3A2 DNAJC3 UQCC6 SSBP3 AKT2
ESYT2 E2F1 SOWAHC CIT RPL36A-HNRNPH2 ECHDC1 ZBTB1 ZNF621 DBF4B COA4 EME1 ATP6V1A TIGD4 ZDHHC5 UBL3 QSOX2 ZBTB3 PUS7L STX18 STK38L PDF NADSYN1 PAH CNTROB DDX47
LOC148413 RBL2 PDE8A SNRNP48 SEC61A1 UBL7 LANCL1 TPRKB NAA38 GPT MIR4727 SIRT2 RPL29 MEPCE KAT2B RPA1 SLC25A35 C2orf15 H1-2 DUSP7 ARHGAP19 PER1 DHCR24 GNPTAB MINDY2
PSMA7 ESYT3 FBXO5 ADAMTSL5 TBC1D22A MIER3 UBB EZH2 GTF2H2C SKA1 GAR1 CHEK2 PKIB BPNT2 PRKCE APOF PAQR4 MSTO1 NRBF2 ETFB RGS19 POLR2F NDUFB9 APLP2 CNOT7
FBXO25 PAIP2 TKFC LYSET ZYX DLGAP5 KRT18 SENP1 C12orf57 AHCYL1 AK3 TRIM24 CHMP4B RPS3A RAB27A U2AF1L4 HMBOX1 MYBL1 OTUD7B TCOF1 STK24 SPSB3 SNRPD1 BCAR1 MAP4K3
NPB RARS1 SNORA3A ZNF322 RAPGEF6 EEF1G KGD4 UNC45A BBIP1 THRAP3 AURKB METTL4 CCPG1 IGBP1 POLD4 C11orf24 H4C3 RAD17 ANKRD42 C11orf65 PIH1D1 AP1B1 ZNF675 USP16 ATR
DDX18 GIT1 SARS2 DNAI1 ERCC5 STOML1 ACIN1 NAPA FKBP1B GNL3 POU2F1 TMEM242 PIM2 C2orf68 FAF1 HERPUD1 CPNE8 ZNF136 IFFO2 ZKSCAN3 EYA3 ITSN2 LOC100129046 RPL3 L3HYPDH
LOC100288069 NR2C2AP BCLAF1 CDK4 ZNF525 ZNF318 BUB1B MYADM DNAL1 ZNF562 ANKRD13C C5orf63 FBXW4 DQX1 ZNF549 MOSMO TOP1 CHMP4A C12orf43 TSNAXIP1 CEP170 ACAA1 TMX2-CTNND1 NUP58 CCDC159
ABHD2 ZNF155 MSL2 LMAN2 PSMD11 USP9X SNORD35B FAM222A COA6 MIDN FZD5 LOC100129361 SDSL NCKAP5L GTF2F1 DESI1 DDX60L MIR378D2 NANP LZIC CYBA ZNHIT6 DDX11L2 MCM6 FARSA
MARK3 POLG2 MIR3175 HIKESHI SLC45A4 H2AC4 PPM1B DHRS3 HACL1 POLR3B STMP1 TTBK2 ADAM17 ABHD17B FUT6 HEBP2 PRKN ZSCAN12 LYZ MIR3180-4 DDX46 NUP214 BAIAP3 LYRM7 MGAT4B
SNRNP40 SSBP1 PRXL2A ADH5 DENND2B EXOC5 SMPD2 MRPL21 SPIN3 POFUT4 CYB5D2 SESN1 HES3 SMIM8 RNASE4 ANKRD18DP ZNF30 OTUB1 TXN2 IREB2 GPX1 ATF4 INSR MRPL42 MACROD1
LSM5 COPA LOC440600 TRUB1 KIAA0040 FOXRED1 AP4M1 SNORA17A MBD1 APEX2 TMEM117 VAPA ACOT7 MED7 STIL MRPL54 MPPE1 LYSMD4 ZNF140 MRPL13 RMND5A GPALPP1 MTPAP OSER1 FANCC
TUT1 TIMM21 PARP11 BRAP VPS72 DNMBP FRMD8 ZCRB1 EIPR1 CNOT2 TMX4 ELOA RMP64 DUSP1 YWHAZ CCDC12 TBC1D15 CEP57L1 GPATCH4 COMT TOMM34 AP3S2 USP6NL CMPK1 NMT1
C10orf95 C4orf33 CRBN YJU2B TRPM7 TTC21B TMED7-TICAM2 ZNF334 NOSIP HUS1 RHBDF2 PRKCD CCDC134 ATP9B WDR76 HSD3B7 ATP5F1D ATP6V1G1 SPATS2 SPTSSA EED NDRG1 ZNHIT2 RXYLT1 HEATR1
MYSM1 C2CD5 AMZ2 COG3 VMA12 TSNAX-DISC1 THOC7 ZBTB45 ATP1B1 RPS19BP1 MIR2861 KDELR2 DHRS7B ASGR1 SEPTIN1 RANBP1 ENOPH1 HAPSTR1 TRIM16 COPB1 SYNJ1 GLS SLC25A24 H2AZ1 NUFIP1
DTD1 ZNHIT3 NHP2 SEMA4B PTER GPATCH2 CCDC92 TMEM144 HINT3 GLRX3 ZBTB35 MZT2A TRMT10A DRAM1 PPP1R37 LAGE3 PPP4R2 TMEM98 NAA40 PMS1 POLR2H NDUFAF1 THG1L FARP1 SLC67A1-AS
EXOC3L4 SLC26A11 KTN1 SMIM19 MOB4 RCBTB1 CHFR ZMYND8 LOC100129917 ARF6 MIR4663 HNRNPAB RAP1A KPNB1 DSTYK CEP89 PBX2 HSPB6 HPS3 DCAF6 SFSWAP TMEM143 PIGK RND1 PNISR
SEPSECS RBBP8 DLX4 SEC16B TM9SF1 PPY NUP37 CASP7 LOC100268168 SPRYD3 ZNF605 PPP1CC CEP76 TCEANC GCFC2 ENDOV SIVA1 C5orf34 TXNRD2 DSN1 SNORD76 ZNF764 ZER1 DDX10 SEMA4G
LOC344967 TMEM41A ATAD3B CCDC97 TMEM123 ZNF425 MIR3913-2 RWDD3 EXD2 CDKAL1 NBPF11 WDR45 NIPA2 RIOK3 INTS13 AGPAT1 CDS2 SNX17 POC1A APOL6 LCMT2 PEX1 CINP ACSF2 MPI
ZNF564 MISO1 EXOC7 MED9 ASCC3 LOC100131691 ADAP1 TSG101 PFAS RECQL PHF21A CHN2 LRRC45 ZNF266 BATF2 FBXL19 CLHC1 RPS2 AP2S1 PECR DAD1 TIMM22 PRCP CREBL2 NIF3L1
LOC100131655 TCP11L2 CUTC LY6S-AS1 RP2 KCTD15 ABCG5 PPP1R26 NLE1 DYRK1A UBE2S FOXO3 RNF168 WDR70 EIF4EBP1 CLUH H2AC12 SCAMP2 PODNL1 AIMP2 LYPLA1 PSENEN MORN2 ZNF225 ZNF221
ZNF142 GARRE1 GABPA UBR2 TMX2 SDHAP3 ZNF436 TNFAIP1 ILDR2 TPMT CFAP61 VPS37A RPS28 ABCF3 BBOF1 ZNF783 FUT2BP ATP1A1-AS1 KLHL17 TRIM15 SYCE3 APTX FAM184A UFM1 MIR4500HG
RBM3 NR6A1 WDR89 ZNF579 UBA6 UBE2M SAYSD1 SAXO6 CENPK RNF43 FAM168A ELP3 TCF7 BORCS8-MEF2B ATP5MG CBLB VAMP3 MYO19 ELL2 ZNF214 FAM227B ITGB1BP1
